microRNA set: superoxide metabolic process (GO:0006801)
Species: Homo sapiens
Database: miEAA, GO Annotations indirect mature

microRNAs (481):
hsa-let-7a-5p, hsa-let-7b-5p, hsa-let-7c-5p, hsa-let-7d-5p, hsa-let-7e-5p, hsa-let-7f-5p, hsa-let-7g-5p, hsa-let-7i-5p, hsa-miR-1-3p, hsa-miR-106a-5p, hsa-miR-106b-5p, hsa-miR-10a-3p, hsa-miR-10a-5p, hsa-miR-10b-5p, hsa-miR-1179, hsa-miR-1199-5p, hsa-miR-122-3p, hsa-miR-122-5p, hsa-miR-1225-3p, hsa-miR-1233-3p, hsa-miR-1236-5p, hsa-miR-124-3p, hsa-miR-1250-3p, hsa-miR-1252-3p, hsa-miR-1252-5p,
hsa-miR-1257, hsa-miR-125b-1-3p, hsa-miR-1263, hsa-miR-1265, hsa-miR-1267, hsa-miR-1270, hsa-miR-1275, hsa-miR-1282, hsa-miR-1283, hsa-miR-1285-5p, hsa-miR-1287-5p, hsa-miR-129-5p, hsa-miR-1292-3p, hsa-miR-1302, hsa-miR-1303, hsa-miR-1307-3p, hsa-miR-130a-5p, hsa-miR-130b-3p, hsa-miR-130b-5p, hsa-miR-1323, hsa-miR-1343-3p, hsa-miR-142-5p, hsa-miR-143-5p, hsa-miR-144-5p, hsa-miR-145-3p,
hsa-miR-146a-3p, hsa-miR-1470, hsa-miR-148a-3p, hsa-miR-148b-3p, hsa-miR-150-3p, hsa-miR-150-5p, hsa-miR-152-3p, hsa-miR-153-3p, hsa-miR-155-5p, hsa-miR-15b-5p, hsa-miR-17-3p, hsa-miR-17-5p, hsa-miR-181c-3p, hsa-miR-182-3p, hsa-miR-183-3p, hsa-miR-185-5p, hsa-miR-186-3p, hsa-miR-1911-3p, hsa-miR-193b-5p, hsa-miR-197-3p, hsa-miR-1972, hsa-miR-199a-3p, hsa-miR-199b-3p, hsa-miR-200a-5p, hsa-miR-200b-5p,
hsa-miR-200c-3p, hsa-miR-202-3p, hsa-miR-203a-3p, hsa-miR-204-5p, hsa-miR-206, hsa-miR-20a-5p, hsa-miR-20b-3p, hsa-miR-20b-5p, hsa-miR-211-5p, hsa-miR-2110, hsa-miR-2116-3p, hsa-miR-212-3p, hsa-miR-212-5p, hsa-miR-222-3p, hsa-miR-222-5p, hsa-miR-2276-3p, hsa-miR-23a-3p, hsa-miR-23b-3p, hsa-miR-23c, hsa-miR-24-3p, hsa-miR-26a-5p, hsa-miR-26b-5p, hsa-miR-27a-3p, hsa-miR-27b-3p, hsa-miR-301a-5p,
hsa-miR-301b-5p, hsa-miR-3074-5p, hsa-miR-30a-3p, hsa-miR-30a-5p, hsa-miR-30b-5p, hsa-miR-30c-1-3p, hsa-miR-30c-2-3p, hsa-miR-30c-5p, hsa-miR-30d-3p, hsa-miR-30d-5p, hsa-miR-30e-3p, hsa-miR-30e-5p, hsa-miR-3120-3p, hsa-miR-3121-3p, hsa-miR-3123, hsa-miR-3125, hsa-miR-3127-3p, hsa-miR-3129-5p, hsa-miR-3130-3p, hsa-miR-3135b, hsa-miR-3137, hsa-miR-3144-3p, hsa-miR-3145-5p, hsa-miR-3148, hsa-miR-3149,
hsa-miR-3152-5p, hsa-miR-3157-5p, hsa-miR-3159, hsa-miR-3182, hsa-miR-3183, hsa-miR-3185, hsa-miR-3189-3p, hsa-miR-3190-3p, hsa-miR-3199, hsa-miR-32-3p, hsa-miR-32-5p, hsa-miR-3201, hsa-miR-3202, hsa-miR-320a-3p, hsa-miR-328-5p, hsa-miR-329-3p, hsa-miR-331-3p, hsa-miR-331-5p, hsa-miR-335-5p, hsa-miR-339-5p, hsa-miR-33a-5p, hsa-miR-340-5p, hsa-miR-342-3p, hsa-miR-34a-5p, hsa-miR-3605-5p,
hsa-miR-3611, hsa-miR-3613-3p, hsa-miR-3614-3p, hsa-miR-362-3p, hsa-miR-3620-3p, hsa-miR-3622a-5p, hsa-miR-3646, hsa-miR-3652, hsa-miR-3659, hsa-miR-365a-5p, hsa-miR-365b-5p, hsa-miR-3665, hsa-miR-367-5p, hsa-miR-3671, hsa-miR-3681-5p, hsa-miR-3690, hsa-miR-371a-5p, hsa-miR-371b-5p, hsa-miR-372-5p, hsa-miR-373-3p, hsa-miR-373-5p, hsa-miR-376b-5p, hsa-miR-376c-5p, hsa-miR-377-3p, hsa-miR-378a-3p,
hsa-miR-3914, hsa-miR-3916, hsa-miR-3941, hsa-miR-3944-5p, hsa-miR-409-5p, hsa-miR-410-3p, hsa-miR-411-5p, hsa-miR-421, hsa-miR-425-5p, hsa-miR-4254, hsa-miR-4266, hsa-miR-4269, hsa-miR-4271, hsa-miR-4272, hsa-miR-4282, hsa-miR-4284, hsa-miR-4287, hsa-miR-4289, hsa-miR-4298, hsa-miR-4302, hsa-miR-4303, hsa-miR-4306, hsa-miR-4325, hsa-miR-4421, hsa-miR-4423-5p,
hsa-miR-4424, hsa-miR-4428, hsa-miR-4430, hsa-miR-4433a-3p, hsa-miR-4433b-5p, hsa-miR-4434, hsa-miR-4436b-3p, hsa-miR-4438, hsa-miR-4445-3p, hsa-miR-4446-5p, hsa-miR-4458, hsa-miR-4469, hsa-miR-4474-5p, hsa-miR-4476, hsa-miR-448, hsa-miR-4482-3p, hsa-miR-4491, hsa-miR-4495, hsa-miR-4500, hsa-miR-450b-3p, hsa-miR-4516, hsa-miR-4531, hsa-miR-4632-5p, hsa-miR-4638-3p, hsa-miR-4638-5p,
hsa-miR-4639-3p, hsa-miR-4640-3p, hsa-miR-4643, hsa-miR-4644, hsa-miR-4645-5p, hsa-miR-4646-3p, hsa-miR-4657, hsa-miR-4659a-3p, hsa-miR-4659b-3p, hsa-miR-4662a-5p, hsa-miR-4665-5p, hsa-miR-4667-3p, hsa-miR-4668-5p, hsa-miR-4672, hsa-miR-4673, hsa-miR-4676-5p, hsa-miR-4678, hsa-miR-4684-3p, hsa-miR-4685-3p, hsa-miR-4691-5p, hsa-miR-4695-3p, hsa-miR-4698, hsa-miR-4709-5p, hsa-miR-4713-3p, hsa-miR-4714-3p,
hsa-miR-4717-3p, hsa-miR-4723-3p, hsa-miR-4725-3p, hsa-miR-4731-5p, hsa-miR-4738-3p, hsa-miR-4740-3p, hsa-miR-4742-5p, hsa-miR-4747-5p, hsa-miR-4752, hsa-miR-4753-3p, hsa-miR-4755-5p, hsa-miR-4764-5p, hsa-miR-4765, hsa-miR-4768-5p, hsa-miR-4774-3p, hsa-miR-4778-3p, hsa-miR-4780, hsa-miR-4786-3p, hsa-miR-4789-3p, hsa-miR-4793-3p, hsa-miR-4803, hsa-miR-483-3p, hsa-miR-483-5p, hsa-miR-484, hsa-miR-486-3p,
hsa-miR-490-5p, hsa-miR-491-5p, hsa-miR-5003-5p, hsa-miR-5006-3p, hsa-miR-5007-5p, hsa-miR-500a-3p, hsa-miR-501-3p, hsa-miR-502-3p, hsa-miR-503-3p, hsa-miR-504-3p, hsa-miR-505-3p, hsa-miR-506-5p, hsa-miR-5089-5p, hsa-miR-512-3p, hsa-miR-513b-5p, hsa-miR-5189-3p, hsa-miR-518a-5p, hsa-miR-5191, hsa-miR-5192, hsa-miR-5196-5p, hsa-miR-519d-3p, hsa-miR-519d-5p, hsa-miR-520d-5p, hsa-miR-524-5p, hsa-miR-526b-3p,
hsa-miR-527, hsa-miR-539-5p, hsa-miR-541-3p, hsa-miR-544a, hsa-miR-545-3p, hsa-miR-548aa, hsa-miR-548aj-5p, hsa-miR-548ap-3p, hsa-miR-548as-3p, hsa-miR-548g-5p, hsa-miR-548o-3p, hsa-miR-548p, hsa-miR-548t-3p, hsa-miR-548x-5p, hsa-miR-551b-5p, hsa-miR-552-3p, hsa-miR-555, hsa-miR-5571-5p, hsa-miR-5586-3p, hsa-miR-5589-5p, hsa-miR-5590-3p, hsa-miR-5591-3p, hsa-miR-561-5p, hsa-miR-5681b, hsa-miR-5683,
hsa-miR-5689, hsa-miR-5692a, hsa-miR-5693, hsa-miR-5695, hsa-miR-5698, hsa-miR-5699-3p, hsa-miR-5703, hsa-miR-575, hsa-miR-577, hsa-miR-582-3p, hsa-miR-583, hsa-miR-593-3p, hsa-miR-593-5p, hsa-miR-597-5p, hsa-miR-603, hsa-miR-6077, hsa-miR-610, hsa-miR-6124, hsa-miR-614, hsa-miR-615-5p, hsa-miR-616-5p, hsa-miR-619-5p, hsa-miR-620, hsa-miR-623, hsa-miR-633,
hsa-miR-638, hsa-miR-642a-3p, hsa-miR-642b-3p, hsa-miR-644a, hsa-miR-6499-3p, hsa-miR-6501-5p, hsa-miR-6504-3p, hsa-miR-6506-5p, hsa-miR-6508-5p, hsa-miR-6509-5p, hsa-miR-651-3p, hsa-miR-6515-3p, hsa-miR-654-5p, hsa-miR-657, hsa-miR-670-3p, hsa-miR-671-5p, hsa-miR-6715b-5p, hsa-miR-6717-5p, hsa-miR-6730-5p, hsa-miR-6731-3p, hsa-miR-6731-5p, hsa-miR-6732-5p, hsa-miR-6734-3p, hsa-miR-6735-5p, hsa-miR-6740-3p,
hsa-miR-6741-3p, hsa-miR-6747-3p, hsa-miR-6748-3p, hsa-miR-6749-3p, hsa-miR-6751-3p, hsa-miR-6751-5p, hsa-miR-6753-5p, hsa-miR-6756-3p, hsa-miR-6757-5p, hsa-miR-6758-3p, hsa-miR-6758-5p, hsa-miR-6768-5p, hsa-miR-6769a-3p, hsa-miR-6769a-5p, hsa-miR-6769b-3p, hsa-miR-6769b-5p, hsa-miR-6771-3p, hsa-miR-6778-3p, hsa-miR-6780b-3p, hsa-miR-6780b-5p, hsa-miR-6783-3p, hsa-miR-6788-5p, hsa-miR-6792-3p, hsa-miR-6795-3p, hsa-miR-6795-5p,
hsa-miR-6802-3p, hsa-miR-6803-5p, hsa-miR-6804-3p, hsa-miR-6807-5p, hsa-miR-6809-3p, hsa-miR-6812-3p, hsa-miR-6814-5p, hsa-miR-6816-3p, hsa-miR-6817-3p, hsa-miR-6818-5p, hsa-miR-6826-3p, hsa-miR-6826-5p, hsa-miR-6830-5p, hsa-miR-6832-3p, hsa-miR-6832-5p, hsa-miR-6833-3p, hsa-miR-6833-5p, hsa-miR-6845-3p, hsa-miR-6849-3p, hsa-miR-6849-5p, hsa-miR-6856-5p, hsa-miR-6858-3p, hsa-miR-6859-3p, hsa-miR-6859-5p, hsa-miR-6861-3p,
hsa-miR-6861-5p, hsa-miR-6865-3p, hsa-miR-6867-3p, hsa-miR-6867-5p, hsa-miR-6871-5p, hsa-miR-6873-3p, hsa-miR-6873-5p, hsa-miR-6875-3p, hsa-miR-6876-5p, hsa-miR-6878-5p, hsa-miR-6879-5p, hsa-miR-6885-5p, hsa-miR-6887-3p, hsa-miR-6887-5p, hsa-miR-6888-5p, hsa-miR-6892-3p, hsa-miR-6892-5p, hsa-miR-7-5p, hsa-miR-7109-5p, hsa-miR-7110-3p, hsa-miR-7113-3p, hsa-miR-7151-3p, hsa-miR-7152-5p, hsa-miR-7159-3p, hsa-miR-7159-5p,
hsa-miR-7162-3p, hsa-miR-744-3p, hsa-miR-759, hsa-miR-764, hsa-miR-767-5p, hsa-miR-769-3p, hsa-miR-7843-5p, hsa-miR-7847-3p, hsa-miR-7850-5p, hsa-miR-7977, hsa-miR-8052, hsa-miR-8053, hsa-miR-8055, hsa-miR-8067, hsa-miR-8080, hsa-miR-8085, hsa-miR-8485, hsa-miR-875-5p, hsa-miR-885-5p, hsa-miR-891a-3p, hsa-miR-892c-5p, hsa-miR-9-5p, hsa-miR-92a-3p, hsa-miR-92b-3p, hsa-miR-93-5p,
hsa-miR-936, hsa-miR-942-3p, hsa-miR-9500, hsa-miR-98-5p, hsa-miR-99a-5p, hsa-miR-99b-5p
